sensitive to heavy water
Schizosaccharomyces pombe, PomBase single-locus phenotype annotations

A phenotype observed in the vegetative growth phase of the life cycle in which cells show increased sensitivity to heavy water (D2O). Cells stop growing (and may die) at a concentration of heavy water that allows wild type cells to grow.

Identifier: FYPO:0007358
Synonyms: hypersensitive to heavy water; sensitive to D2O; sensitive to dideuterium oxide; sensitive to heavy water during vegetative growth
Parent terms: is a increased sensitivity to chemical during vegetative growth

Genes whose perturbation gives this phenotype (41):
- pop2 (F-box/WD repeat protein Pop2): pop2delta (deletion, cell growth assay) PMID:32142608
- caa1 (aspartate aminotransferase): caa1delta (deletion, cell growth assay) PMID:32142608
- git1 (C2 domain protein Git1): git1delta (deletion, cell growth assay) PMID:32142608
- erv29 (cargo receptor protein): erv29delta (deletion, cell growth assay) PMID:32142608
- cch1 (calcium channel protein Cch1): cch1delta (deletion, cell growth assay) PMID:32142608
- arf6 (ADP-ribosylation factor-like protein Arf6): arf6delta (deletion, cell growth assay) PMID:32142608
- ddb1 (protein Ddb1): ddb1delta (deletion, cell growth assay) PMID:32142608
- ubc12 (NEDD8-conjugating enzyme Ubc12): ubc12delta (deletion, cell growth assay) PMID:32142608
- ksp1 (serine/threonine protein kinase Ksp1): ksp1delta (deletion, cell growth assay) PMID:32142608
- bgs2 (spore wall 1,3-beta-glucan synthase catalytic subunit Bgs2): bgs2delta (deletion, cell growth assay) PMID:32142608
- rhp41 (DNA repair protein Rhp41): rhp41delta (deletion, cell growth assay) PMID:32142608
- etr1 (enoyl-acyl-carrier-protein reductase etr1): etr1delta (deletion, cell growth assay) PMID:32142608
- ash2 (Set1C complex and Lid2 complex subunit Ash2-trithorax family): ash2delta (deletion, cell growth assay) PMID:32142608
- ctf1 (cleavage and polyadenylation specificity factor complex subunit Ctf1): ctf1delta (deletion, cell growth assay) PMID:32142608
- grx5 (monothiol glutaredoxin Grx5): grx5delta (deletion, cell growth assay) PMID:32142608
- pex14 (protein Pex14): pex14delta (deletion, cell growth assay) PMID:32142608
- pka1 (cAMP-dependent protein kinase catalytic subunit Pka1): pka1delta (deletion, cell growth assay) PMID:32142608
- pcc1 (transcriptional regulator Pcc1): pcc1delta (deletion, cell growth assay) PMID:32142608
- ndk1 (nucleoside diphosphate kinase Ndk1): ndk1delta (deletion, cell growth assay) PMID:32142608
- sec67 (translocation subcomplex subunit Sec72): sec67delta (deletion, cell growth assay) PMID:32142608
- mfm2 (M-factor precursor Mfm2): mfm2delta (deletion, cell growth assay) PMID:32142608
- msn5 (karyopherin): msn5delta (deletion, cell growth assay) PMID:32142608
- apl4 (AP-1 complex subunit gamma): apl4delta (deletion, cell growth assay) PMID:32142608
- nxt3 (ubiquitin protease cofactor Nxt3): nxt3delta (deletion, cell growth assay) PMID:32142608
- rlc1 (myosin II regulatory light chain Rlc1): rlc1delta (deletion, cell growth assay) PMID:32142608
- cph2 (Clr6 histone deacetylase-associated PHD protein-2 Cph2): cph2delta (deletion, cell growth assay) PMID:32142608
- med18 (mediator complex subunit Med18): med18delta (deletion, cell growth assay) PMID:32142608
- upf3 (protein upf3): upf3delta (deletion, cell growth assay) PMID:32142608
- npp106 (nucleoporin Npp106): npp106delta (deletion, cell growth assay) PMID:32142608
- mga2 (IPT/TIG ankyrin repeat-containing transcription regulator): mga2delta (deletion, cell growth assay) PMID:32142608
- ppb1 (calcium-dependent serine/threonine protein phosphatase calcineurin catalytic subunit Ppb1): ppb1delta (deletion, cell growth assay) PMID:32142608
- rga7 (Rho-type GTPase-activating protein Rga7): rga7delta (deletion, cell growth assay) PMID:32142608
- csr102 (sec14 cytosolic factor family phosphatidylinositol transporter): csr102delta (deletion, cell growth assay) PMID:32142608
- cdr1 (serine/threonine protein kinase (NIM1 family) Cdr1/Nim1): cdr1delta (deletion, cell growth assay) PMID:32142608
- mcp4 (protein Mcp4/Mug101): mcp4delta (deletion, cell growth assay) PMID:32142608
- alg3 (dolichol-P-Man-dependent alpha(1-3) mannosyltransferase Alg3): alg3delta (deletion, cell growth assay) PMID:32142608
- sip1 (Pof6-interacting protein Sip1 AP-1 accessory protein): sip1delta (deletion, cell growth assay) PMID:32142608
- kgd2 (dihydrolipoyllysine-residue succinyltransferase): kgd2delta (deletion, cell growth assay) PMID:32142608
- swd2 (Set1C complex subunit Swd2.1): swd2delta (deletion, cell growth assay) PMID:32142608
- ubr1 (N-end-recognizing protein, UBR ubiquitin-protein ligase E3 Ubr1): ubr1delta (deletion, cell growth assay) PMID:32142608
- brl2 (histone H2B-K119 ubiquitin ligase complex (HULC) subunit, ubiquitin-protein ligase E3 Brl2): brl2delta (deletion, cell growth assay) PMID:32142608
